# Adrenocortical hypoplasia

Organism: Homo sapiens
Source: Human Phenotype Ontology gene annotations

Genes with this phenotype in their diseases (1):
- GK (glycerol kinase): inborn glycerol kinase deficiency (OMIM:307030)

Identifier: HP:0008182
Synonyms: Small adrenal cortex
Parent terms: is a Adrenocortical abnormality
